transcription elongation factor activity
Danio rerio, Gene Ontology annotations

A molecular function that stimulates the elongation properties of the RNA polymerase during the elongation phase of transcription. A subclass of transcription elongation factors enable the transition from transcription initiation to elongation, while another class rescue stalled RNA polymerases.

Identifier: GO:0003711
Parent terms: is a transcription regulator activity
Aspect: molecular function
Evidence codes: IBA biological aspect of ancestor; IEA electronic annotation; ISS sequence or structural similarity

Genes annotated directly (5):
- polr2m (RNA polymerase II subunit M): enables, IEA
- tcea2 (transcription elongation factor A (SII), 2): enables, IBA
- tcea3 (transcription elongation factor A (SII), 3): enables, IBA
- tceanc2 (transcription elongation factor A (SII) N-terminal and central domain containing 2): enables, IBA
- tefm (transcription elongation factor, mitochondrial): enables, ISS; IBA
